Organism: Canis lupus familiaris
Source: Gene Ontology annotations
Aspect: molecular function
Evidence codes: IBA biological aspect of ancestor; IEA electronic annotation; ISS sequence or structural similarity

Genes annotated directly (1):
- GLUL (glutamate-ammonia ligase): enables, IEA; IBA; ISS

Shown not to apply (1):
- LGSN: enables, IBA

GO term: glutamine synthetase activity
Catalysis of the reaction: ATP + L-glutamate + NH4+ = ADP + H+ + L-glutamine + phosphate.
Identifier: GO:0004356
Synonyms: glutamate-ammonia ligase activity
Parent terms: is a ammonia ligase activity
